melanoma
Drosophila melanogaster, Alliance of Genome Resources disease annotations

A cell type cancer that has material basis in abnormally proliferating cells derives from melanocytes which are found in skin, the bowel and the eye.

Identifier: DOID:1909
Synonyms: Malignant Melanoma; malignant melanomas; Malignant Melanoma, Somatic; melanomas; naevocarcinoma
Parent terms: is a cell type cancer; is a Nevi and Melanomas
Child terms with annotated genes: uveal melanoma (9); familial melanoma (5); skin melanoma (41)
Evidence codes: IEA electronic annotation

Associated genes (56):
- RapGAP1 (Rap GTPase activating protein 1): marker via orthology, IEA based on RAP1GAP (Hsa)
- Arpc2 (Actin-related protein 2/3 complex, subunit 2): marker via orthology, IEA based on ARPC2 (Hsa)
- Ing5 (Inhibitor of growth family member 5): implicated via orthology, IEA based on YNG2 (Sce)
- agt (O-6-alkylguanine-DNA alkyltransferase): marker via orthology, IEA based on Mgmt (Rno)
- G9a (G9a): marker via orthology, IEA based on EHMT2 (Hsa)
- Sod2 (Superoxide dismutase 2 (Mn)): marker via orthology, IEA based on SOD2 (Hsa)
- XNP (XNP): marker via orthology, IEA based on ATRX (Hsa)
- p53 (p53): implicated via orthology, IEA based on TP53 (Hsa), tp53 (Dre)
- srl (spargel): marker via orthology, IEA based on PPARGC1A (Hsa)
- Hr96 (Hormone receptor-like in 96): implicated via orthology, IEA based on VDR (Hsa)
- Ctns (Cystinosin): implicated via orthology, IEA based on ERS1 (Sce)
- Rho1 (Rho1): implicated via orthology, IEA based on Rhob (Rno)
- didum (dilute class unconventional myosin): implicated via orthology, IEA based on MYO4 (Sce)
- Raf (Raf oncogene): implicated via orthology, IEA based on BRAF (Hsa); IEA based on BRAF (Hsa), Braf (Mmu)
- Idgf4 (Imaginal disc growth factor 4): marker via orthology, IEA based on CHI3L1 (Hsa)
- Tehao (tehao): implicated via orthology, IEA based on TLR4 (Hsa)
- Ret (Ret oncogene): implicated via orthology, IEA based on RET (Hsa)
- fzy (fizzy): implicated via orthology, IEA based on CDC20 (Sce)
- Jra (Jun-related antigen): implicated via orthology, IEA based on JUNB (Hsa)
- Xpd (Xeroderma pigmentosum D): implicated via orthology, IEA based on ERCC2 (Hsa)
- CG10341 (uncharacterized protein): implicated via orthology, IEA based on NAF1 (Hsa)
- tbrd-1 (testis-specifically expressed bromodomain containing protein-1): marker via orthology, IEA based on BRD2 (Hsa)
- Ras85D (Ras oncogene at 85D): implicated via orthology, IEA based on NRAS (Hsa)
- Idgf2 (Imaginal disc growth factor 2): marker via orthology, IEA based on CHI3L1 (Hsa)
- CatB (Catalase B): implicated via orthology, IEA based on CAT (Hsa)
- eg (eagle): marker via orthology, IEA based on ESR1 (Hsa)
- Rtel1 (Regulator of telomere elongation helicase 1): implicated via orthology, IEA based on RTEL1 (Hsa)
- cact (cactus): implicated via orthology, IEA based on NFKBIA (Hsa)
- Mitf (mitf): marker via orthology, IEA based on MITF (Hsa)
- CG1492 (uncharacterized protein): marker via orthology, IEA based on GGT1 (Hsa)
- Idgf6 (Imaginal disc growth factor 6): marker via orthology, IEA based on CHI3L1 (Hsa)
- LRP1 (LDL receptor protein 1): implicated via orthology, IEA based on LRP1B (Hsa)
- egg (eggless): marker via orthology, IEA based on SETDB1 (Hsa)
- Ass (Argininosuccinate synthase): implicated via orthology, IEA based on ASS1 (Hsa)
- Pvr (PDGF- and VEGF-receptor related): marker via orthology, IEA based on KDR (Hsa), KIT (Hsa); IEA based on FLT1 (Hsa), KDR (Hsa)
- Cht7 (Chitinase 7): marker via orthology, IEA based on CHI3L1 (Hsa)
- Cht10 (Chitinase 10): marker via orthology, IEA based on CHI3L1 (Hsa)
- IKKbeta (I-kappaB kinase beta): implicated via orthology, IEA based on IKBKB (Hsa)
- Tl (Toll): implicated via orthology, IEA based on TLR4 (Hsa)
- mus201 (mutagen-sensitive 201): implicated via orthology, IEA based on ERCC5 (Hsa)
- Cht9 (Chitinase 9): marker via orthology, IEA based on CHI3L1 (Hsa)
- CG4829 (uncharacterized protein): marker via orthology, IEA based on GGT1 (Hsa)
- CG17636 (uncharacterized protein): marker via orthology, IEA based on GGT1 (Hsa)
- fs(1)h (female sterile (1) homeotic): marker via orthology, IEA based on BRD2 (Hsa), BRD4 (Hsa)
- Idgf5 (Imaginal disc growth factor 5): marker via orthology, IEA based on CHI3L1 (Hsa)
- Idgf1 (Imaginal disc growth factor 1): marker via orthology, IEA based on CHI3L1 (Hsa)
- dpp (decapentaplegic): implicated via orthology, IEA based on BMP4 (Hsa)
- Kdm2 (Lysine demethylase 2): implicated via orthology, IEA based on kdm2aa (Dre)
- Bet5 (Blocked early in transport 5): implicated via orthology, IEA based on BET5 (Sce)
- RNaseX25 (Ribonuclease X25): implicated via orthology, IEA based on RNASET2 (Hsa)
- D (Dichaete): marker via orthology, IEA based on SOX2 (Hsa)
- Rel (Relish): implicated via orthology, IEA based on NFKB1 (Hsa)
- AcCoAS (Acetyl Coenzyme A synthase): implicated via orthology, IEA based on ACSS2 (Hsa)
- Cat (Catalase): implicated via orthology, IEA based on CAT (Hsa)
- Idgf3 (Imaginal disc growth factor 3): marker via orthology, IEA based on CHI3L1 (Hsa)
- rl (rolled): implicated via orthology, IEA based on MAPK1 (Hsa)

Further genes annotated to more specific terms (44):
- Caf1-105 (Chromatin assembly factor 1, p105 subunit)
- caly (calypso)
- Cdk4 (Cyclin-dependent kinase 4)
- CG11262 (uncharacterized protein)
- CG13801 (uncharacterized protein)
- CG17760 (uncharacterized protein)
- CG30054 (uncharacterized protein)
- CG31693 (uncharacterized protein)
- CTCF (CTCF)
- DCX-EMAP (Doublecortin-domain-containing echinoderm-microtubule-associated protein)
- Ddr (Discoidin domain receptor)
- eIF1A (eukaryotic translation initiation factor 1A)
- Fancd2 (Fancd2)
- Galphaq (G protein alpha subunit q)
- GstT1 (Glutathione S transferase T1)
- GstT2 (Glutathione S transferase T2)
- GstT3 (Glutathione S transferase T3)
- GstT4 (Glutathione S transferase T4)
- hoe1 (hoepel1)
- hoe2 (hoepel2)
- Kdm5 (Lysine demethylase 5)
- lilli (lilliputian)
- Lkb1 (Lkb1 kinase)
- nec (necrotic)
- Pdcd4 (Programmed cell death 4)
- RhoGAP92B (Rho GTPase activating protein at 92B)
- sima (similar)
- smal (smoke alarm)
- spn-B (spindle B)
- Spn27A (Serpin 27A)
- Spn28B (Serpin 28B)
- Spn28Da (Serpin 28Da)
- Spn28Db (Serpin 28Db)
- Spn28Dc (Serpin 28Dc)
- Spn28F (Serpin 28F)
- Spn31A (Serpin 31A)
- Spn38F (Serpin 38F)
- Spn42Dd (Serpin 42Dd)
- Spn43Aa (Serpin 43Aa)
- Spn47C (Serpin 47C)
- Spn53F (Serpin 53F)
- Spn55B (Serpin 55B)
- Spn88Ea (Serpin 88Ea)
- Spn88Eb (Serpin 88Eb)
